adult sensillum
Drosophila melanogaster, FlyBase phenotype annotations (phenotypic class, or the anatomical structure affected)

Any sensillum of the adult.

Identifier: FBbt:00007239
Parent terms: is a adult sense organ; is a sensillum
Child terms with annotated genes: adult thoracic sensillum (324); adult abdominal sensillum (39); microchaeta (275); adult head sensillum (798)
Further genes annotated only to more specific terms: 1046

Genes whose perturbation gives this phenotype (1):
- ash1 (absent, small, or homeotic discs 1): ash1<R1288A> PMID:29158494
